# FOXI2 (forkhead box I2)

Organism: Homo sapiens
Source: ChEA3 tissue library, retina
Content: genes co-expressed with the factor in samples of this tissue

Co-expressed genes (300):
LRRC37A11P, AC115115.4, SLC15A1, RP11-1109M24.14, ADAM2, MTCO3P42, TRPV6, MTCYBP3, OR4K3, HNRNPA3P11, BPIFA3, HSD3B1, MTCYBP11, MS4A1, TERB1, RP11-15B24.5, CRTAM, NLRP12, MTND5P7, CSTL1, PATE3, KYNUP3, CFAP97D1, RAB6C-AS1, MTND3P2,
UGT3A1, FAM221B, CXorf51B, HNRNPA1P73, ADIPOQ, PTCHD1, MTND2P15, SLC36A3, AC015922.5, NBPF6, AKAP4, BEND2, CTD-3105H18.14, SLC15A5, OR10G3, TRIM72, GOLGA6L1, RP11-797H7.1, SRRM1P3, RP1-130L23.1, MTND2P24, MTND1P11, MTND2P21, DEFB129, SPATA31G1,
OR4C7P, DNM1P34, FAM227B, MTCO3P5, PYHIN5P, PRKAR1AP1, OR7A10, CDC27P3, MTND5P19, RP11-16E18.1, SFT2D3, RP11-15J23.1, ACSM3, GGT3P, RP11-548K12.2, KIR2DL1, ITPRID1, USP17L15, AKR1B10P2, RP1-223H12.5, IPCEF1, TMPRSS15, SSX2B, OR4C5, RPS2P45,
PTPN7, MTND6P10, GAGE1, GEMIN6, GALNTL5, HMGB1P32, SPATA31A7, GTF2IP7, MTND5P12, GOLGA6A, RP11-1016B18.1, DMBT1L1, EXD1, LILRB5, RP11-17M15.2, ACSM5, SPIB, MTND3P3, TRBV7-3, MTCO2P17, CYP3A43, ADAM18, CCDC63, CYP2A6, MTND2P39,
FAM182B, C8A, MTND4P27, OR5I1, STOML1, ZNF345, RPL34P3, NR1H4, MTCO1P9, POLR1G, OVCH1, OR10H3, GFRAL, MTATP6P13, HLA-DRB6, GOLGA8IP, CTD-2132H18.5, RP11-304C12.4, HSPA8P13, RP11-463C8.5, AC004381.8, OR7E115P, ANP32D, GRID1, FPR2,
RP11-461G12.2, TNFSF14, MTCO2P9, TLX1, MUC2, TRIM51FP, NCF1, RP11-177B4.1, OR10Q2P, KRTAP21-4P, TRPC6P1, RP11-30P21.2, RP11-726G23.12, KLK4, SSX1, CAGE1, UBE2L5, AC110926.4, MTND6P2, ANTXRL, GOLGA2P9, C8orf74, ZNF479, MTND3P25, MTND2P31,
OR52A1, ARGFXP2, RP11-60C6.3, KLF17, AC092933.4, AC140725.7, MTND3P7, DDX3P3, AC107081.1, MTND5P29, MTND1P35, RP11-452D2.2, UGT1A7, RP11-313I2.7, SCUBE2, RP11-77H9.1, OR1L8, HTR3A, BP-2189O9.2, KRT126P, TRIM60P19, TRBV14, RP11-1217F2.19, MTND4P30, MTND4P33,
A1CF, TBC1D21, GRIP2, TCAM1P, OR1J1, SPATA31C1, CYP2G1P, NPIPB11, HRH4, RP11-79M21.3, HNRNPA3P4, CCR5, OR5BE1P, LRRC25, OTOG, OR2M7, IGHVII-20-3, PBOV1, MMP20, OR4A2P, RP11-69H7.2, PDZD9, RP11-12A20.7, DAO, OR52W1,
RP11-294C11.8, C11orf40, MTND4P23, LINC03042, RP11-536C10.13, TPRG1, SLC28A2, PIPSL, CASP1P2, ZNF440, PDLIM1P2, IGHVII-44-3, G6PC1, RP11-344N17.15, GGT5, GLULP3, FAM9B, RP11-331O9.2, MTCYBP12, SPACA7, TSGA13, CD200R1L, RP11-526D8.7, OR52P2P, OR7E121P,
IGHV5-51, HSPD1P3, OR2B11, AC079325.6, AC019109.1, HNRNPA3P9, CASP5, OR4K8P, CDNF, FTLP6, RPL21P135, MTND4P26, RP11-403F21.4, RAET1E, PIK3R6, LPO, SLC2A9, SEMG2, APOC4-APOC2, RP11-178C3.6, ASGR2, AC113618.2, RP11-696N14.3, SERPINB4, SLC5A12,
AC115283.1, IGHV3OR15-7, LPAR5, GRAP2, ERP27, VIL1, RP11-266L9.1, KRTAP6-3, MTND2P22, ACSBG2, DPEP2, RP5-859M6.1, AIF1, AC007204.3, MTND4P17, SUN5, RP11-226P1.1, RP11-864N7.1, OR4A5, MTCO2P24, TMED11P, RP4-673D20.3, GOLGA6D, RP11-629F19.1, HNRNPA3P2,
TRPV5, HSH2D, CYP2A13, IGHV1-12, FCRL4, FAM27D1, SPZ1, RP11-189G24.2, ABCC6P2, CLCN1, PARP11, RP11-328C8.2, LA16C-60G3.7, ZNF804B, MAGEA11, AC004019.10, F9, MTCO1P48, MTND2P9, SNX29P2, PRPF19P1, RPL23AP66, RP11-760D2.13, USP29, RP11-510I21.1
